Organism: Mus musculus
Source: miEAA, GO Annotations indirect mature

microRNAs (13):
mmu-miR-717 mmu-miR-466a-3p mmu-miR-1929-5p mmu-miR-466e-3p mmu-miR-3097-3p mmu-miR-297b-3p mmu-miR-329-3p mmu-miR-376c-3p mmu-miR-1903 mmu-miR-467g mmu-miR-466d-3p mmu-miR-3473c mmu-miR-362-3p

microRNA set: slit diaphragm assembly (GO:0036060)
